Organism: Drosophila melanogaster
Source: FlyBase phenotype annotations (phenotypic class, or the anatomical structure affected)

Genes whose perturbation gives this phenotype (4):
- Rab32 (Rab32): Rab32<ltd-1> PMID:15289618
- ca (claret): ca<1> PMID:15289618
- rb (ruby): rb<S1> PMID:10790396
- cm (carmine): cm<1> PMID:10589826

Phenotype: secondary pigment cell pigment granule
Any pigment granule (FBbt:00004234) that is part of some secondary pigment cell (FBbt:00004232).
Identifier: FBbt:00004236
Parent terms: is a retinal pigment granule; part of secondary pigment cell
